Organism: Caenorhabditis elegans
Source: Gene Ontology annotations
Aspect: molecular function
Evidence codes: IBA biological aspect of ancestor; IDA direct assay; IMP mutant phenotype

Genes annotated directly (4):
- nsun-1: enables, IMP PMID:33283887; IDA PMID:33289480; IBA
- nsun-2 (Doublecortin domain-containing protein;SAM-dependent MTase RsmB/NOP-type domain-containing protein;tRNA (cytosine(34)-C(5))-methyltransferase): enables, IBA
- nsun-4 (5-cytosine rRNA methyltransferase nsun-4): enables, IMP PMID:33283887
- nsun-5: enables, IDA PMID:25635753; IMP PMID:33283887; IMP PMID:33289480; IBA

GO term: rRNA (cytosine-C5-)-methyltransferase activity
Catalysis of the transfer of a methyl group from S-adenosyl-L-methionine to cytosine to form 5-methylcytosine in small subunit ribosomal RNA.
Identifier: GO:0009383
Parent terms: is a C-methyltransferase activity; is a rRNA (cytosine) methyltransferase activity
